Pancreas (part 2 of 5)
Homo sapiens, Enrichr library Jensen TISSUES

Set type: genes or proteins expressed in a tissue or cell type
Resource: http://tissues.jensenlab.org/

Genes, continued:
PNRC1 NPIPA1 KIAA0825 CYP24A1 AADAC TRIM5 SLC60A1 CSRNP1 SNRPE PRODH RNF144B ZNF180 CLRN2 ULK2 ZNF106 NHS DHX33 PPARD DKFZP779J2370 GPR155 MASTL SPOP RPS6KA6 PHF7 GRB14
COMMD9 TMEM147 AMDHD1 ASAP1 CDC42EP4 C1QL3 TTL NCSTN CD9 HYAL2 LINC01588 SLC26A8 TSHR PYGL SPATA12 BIN2 MYH1 NOTCH4 GOLIM4 MOB4 GSTT2B SLC17A8 ADAMTSL5 CIBAR2 DIS3L2
AP1S2 N4BP2L1 ALKAL2 ATAD5 BCLAF3 RPLP2 DHRS12 SMIM14 APH1A RNF112 GJA1 SELENON SLC39A2 NDE1 PPP4R2 MCRIP2 OCEL1 DCAF12L1 TRAK2 PSMG4 EPC1 HINT2 BUB1 SNX18 CXXC5
INO80 OR13C4 NCBP2L NMD3 LZTS1 ACAD10 NDUFAF4 BORCS6 GPR160 ZNF382 ERLIN1 PDLIM7 RASA2 FBXO2 UQCRC2 SLC7A11 TTYH2 KCTD5 KIAA1143 TBC1D15 DSG2 C9orf85 SPINK7 GIMAP4 SUPT6H
PALD1 LRP8 ACOT12 RPS19 SPNS3 CES1 HTR1F EIF3D ITGB8 MYLK2 NAA50 INSC RAB3C C18ORF21 SMARCB1 YBEY ICOSLG C1D CWH43 BCL6 KCNF1 ATP13A4 ABRAXAS2 IPO4 SLC44A3
PRSS16 NEDD4 ACY3 METTL25B LIPT2 TRMT9B CASC3 LILRA4 TRPM4 GMPPB OR52E2 TRIM49C RHOBTB3 SMAD3 PPP1R16A REG1A MYNN NOC3L BHLHE23 RAB34 RPL27 C6orf58 C16orf78 UGT2A3 PTTG1
PTPN1 LIMS2 MPDU1 HTRA2 PLA2G6 NR2F2 EYA2 PACSIN1 FLACC1 MYH15 TTLL2 LONRF2 CCL18 IMP3 FGF5 TBL3 CLMP PZP UTS2B PTPRCAP ADNP TAGAP PACS2 FAM131B SLC2A8
MRPL14 KLHL25 Q6ZVU4 IPO5 PVRIG LDLRAD2 IRAK2 MAP4K3 CDIPT INIP MCU ERCC4 EGFR RAB9B EPHB4 CATSPERQ ARHGEF6 CDKN3 SFMBT2 FBXO28 GPATCH1 ESS2 C1orf94 LMO2 CUTA
PIERCE1 NPY5R UBA2 MID1 SPRYD4 NLRP4 NPS ID2 ZNF618 SIK1 ATP5MJ IMPA1 SENP2 AMZ1 PNO1 ACAA2 ZNF692 DDAH2 HEXIM2 LPIN3 PUS1 ATP1A1 ITGA2 SETD6 TEX14
BCAP31 NKTR OMD MANF CHST14 F11R RASGEF1B VRK1 FOSL1 TRIB2 PLCG2 SGK2 MYO1B RSRC2 LGALS9C ACTA1 SLC19A1 ZNF586 INTS6 RAB13 GRHPR ZC3H8 PHACTR1 UBQLN4 ADAM12
I3L0H9 UHMK1 KCNG1 DSG1 H1-10 MAGED4B CARTPT TTLL6 GABRE YK004 SLC26A6 RAD54L SPATA7 ZNF600 SLC7A1 KIN COL10A1 SOWAHB MDGA1 KCNJ4 BAHD1 PSD3 Q6ZP70 PHF1 DCAF13
STAT3 MXD1 CEP97 CDR1 MAN2A1 SPACA4 EXTL1 PPP1R13L S100A9 SNX15 TSN CRISPLD2 MYO16 P2RY1 ZBED8 KLK1 KMT5B ETNK2 TMEM243 AIRE SRSF3 COL3A1 KRT18 MDN1 ITGB1
ITGB4 LEO1 NUDCD2 CCRL2 MSANTD3-TMEFF1 SCARB2 CDX2 ALDH3A1 RSBN1 TPR ZNF816 AQP8 BOD1L1 CCNB1 BMI1 AGRP PAPSS2 HMGCR PFKFB2 OTX2 PNMA8B CCDC85A POU3F4 CBR3 WNT8B
CMTM1 PLEKHF2 CCL23 GLT8D2 TRIM38 AANAT MRPL19 TM2D3 LRRC19 XPNPEP3 DMRTA2 FPGS FLRT1 GPATCH11 DOCK11 GRIN2A WDR77 ZNF155 BCL9L JAML MEF2C VNN2 ELMO1 A1BG NLK
WASF2 ZNF787 STK32C PRRG2 ZNF660 MTTP DUSP29 KRCC1 UCHL5 SYP SETD7 KLHL3 DLG5 CAMKK1 DDX39A KCTD12 SGSM3 BLOC1S2 CMTM7 GLIPR1L2 ASMTL JUND LSM4 DNTT AMFR
CNBD1 FOCAD GYG1 TAF1A CCAR2 MSI1 ARMC3 HSFX2 ENPP5 PRICKLE3 BCL2L15 KHDC1 EGR4 LGALS8 SLURP1 RAB6A AMPD1 BAHCC1 CLDN2 BABAM1 FSCB ZNF500 CPLX1 DRC11 TP53I13
HCN1 MRPL57 REXO2 MYH8 ATG16L1 MRPL38 C7orf57 MSRB3 EP400P1 ZNF783 TMEM9 TBC1D8B NUDT22 PARK7 ZNF611 SLC25A21 MRPS34 MDH1 ATP6AP1L TUBGCP5 HIPK2 CYREN ARRDC2 GRINA IFT43
PPP4R3A RSPH3 PARVG NGDN ZNF200 GFI1B ESYT3 NOP2 FMO5 IREB2 VIRMA PLP2 DPEP2 ZNF331 CDH2 KLHL11 EDA BOLA1 MRPS5 TMEM242 LRRC46 LMAN2L KRT13 LTAP1 ATP8B2
DIPK2B LPAR6 PARD3 PRSS12 IBTK NHEJ1 PGBDF SUPV3L1 GUCY2F WIF1 VILL SLC27A3 HORMAD1 LIX1L S100PBP IFI27 NHSL2 TCEAL5 COX17 EGR3 ZZZ3 PSME2 PEX14 TMEM252 KLHL24
COX14 YI025 C2orf42 LCP2 PARP10 ZMYND11 RBM48 ZP4 EGR2 PPT2 ESPN UCK2 MT1H ADAM15 CGB8 KLHDC4 GPX8 BABAM2 MXD3 KRTAP9-8 BIRC3 B4DNW2 ESAM KCNA6 YTHDF2
PCMTD1 CPAP DNMT3A SSUH2 C21orf91 RBM15B DRC2 NETO2 STYXL2 TIMP1 ARRB1 GAK ATP5PD ZNF581 USP12 RNF2 GNA11 PTGES3 KRT25 CDH6 GARIN1B C3orf36 ARC MAP7 GPR153
NADK2 ZNF80 HSPD1 SCIN PSEN2 CLIP2 CIT KCNA4 CAPN14 KIAA0513 EPB41L4A DHRS4 TSBP1 F3 TUBGCP6 ATP1A4 RPIA ZNF616 ZFYVE26 HOXA9 KRT76 ADGRL4 PRKRIP1 GATD3 GPR135
HFE POTEG KCNQ4 IRF2BPL RGL2 TCAP MYO5C MCAM UBA3 PATZ1 PRELID1 NCK1 PITPNM1 SEC61B RAB1A ALG12 GRPEL2 ASB18 TBATA KANK2 CIROZ IRGQ EHD4 SLC35H1 PRMT2
DSTN FAM20B DTX1 ST3GAL1 METTL21A L2HGDH TRPV4 JUP ADAMDEC1 LIN54 CAMTA2 PPP1R37 RNF214 ZNF804B BHLHE41 MGAT5B EFNA1 SYCP1 KLK9 GNB1L CAPS LIPI DGKD YPEL4 NEXMIF
ZNF785 ZSCAN16 GSK3B CCNO FBXL17 CCNL1 CRTAC1 CDH13 RAB3GAP1 RAPH1 RHBDD3 MLST8 GALNT2 SOX9 INTS14 DCTD PDCL KCTD4 GRAP2 CTAGE9 BLZF1 SIRAL2 PLAAT2 GABRG1 CRHR2
ADRA2A CCDC15 RCAN3 ZNF585A CTDSP2 NOC4L CUL4B PRPF40A RALGAPA1 GUCY2C COG1 PECR BTG1 TUBA1B PRKCG UQCC1 GKAP1 FRZB TRPC5 RPAP2 LIN28B TBC1D3B C2orf15 POGLUT1 CNN1
LIPH BTNL9 CTBS CST3 MYPN WDR7 ADA COL25A1 EPS8L1 RGS1 MPHOSPH9 ANO9 RLIM APOBEC3D MB RPS6KA3 RPS24 MCCD1 BOLA3 GATAD2B HYCC1 EGR1 MLLT1 FIZ1 MEPE
NEBL MUL1 DEFB131A NCOR1 SEMA3G CIRSR OSR1 ZC3H11D SLC7A4 CTBP1 ZCCHC24 CARHSP1 TPH1 ZNF460 CD79B GPAM EML6 GGT1 UCKL1 VEGFA FGF3 H4C2 ASB13 VPS4B HINT1
SLC33A1 MAS1 LST1 NLRX1 SLC60A2 RNASE1 HHAT RRS1 SLC25A4 MT-CO2 PRRC2B KCNA1 BSPH1 HAAO MYL6 PGLS IPCEF1 NFASC TUBA3E NLRP5 FAM219A NEXN SGF29 PTPMT1 VCX3B
POLR1B SYTL1 DUSP23 HSPA12B AP1M2 TNNC1 TOMM40L EXOC4 RPL6 CST4 SAFB ZNF524 CAMK1D CRLS1 CUZD1 ELK4 COX18 ZNF582 CAPN7 IRF1 RNF7 RPS6KA2 FXYD7 ZNRF3 SLC16A10
REC114 CTDSPL2 NEDD1 PAFAH1B3 RPLP1 DOCK4 LYSMD3 DNAJC1 SERF2 DNAJC16 MFAP2 DAGLB OR51M1 LY6S-AS1 SMOX CACNB2 PDE7A ACOT2 RALGAPB MOCS3 KLHL17 DEFB125 PLXNB1 THAP11 KIAA0753
DCAF16 ROBO3 MRPS9 HTR1D RMDN1 RMND5A SPX BRD8 KATNA1 JMJD1C NAGA ZNF555 R3HDM2 MAPK8IP3 COX7B HMGN2 PFKFB4 LEP B3GAT3 SIM2 CHMP2B ARID3B EFS RUNDC1 BOLA2
RBP7 HARS2 MCUR1 BMP5 CD302 PPIE POU2F1 ITPRIPL1 ENTPD6 KDM1B PRDM5 NMNAT3 UBASH3B NDUFB11 ADORA1 CP SSB ATOX1 ADCY9 CFAP43 TCHH TIMELESS ANXA10 BDKRB1 DDX53
S100A12 WWC3 ZNF264 FAXC EPHX3 ZNF286A TAF10 SPAG1 TNS2 MAP6 RNFT1 MYOG HIGD1B KBTBD3 CATSPERE PABPN1 EI24 ZNF75D SPIN2A NCF4 C11orf58 KCNQ1 PGAP2 ATP6V0E2 ZNF157
TRAM1L1 SLC6A8 USP3 KPNA4 SLC4A10 PRPF3 PIGT GDE1 LOX IQCK IKBKE-AS1 RP9 CCR4 RAET1E ZC2HC1A ITSN1 MFSD2A CEP170B ICE1 TMC5 RPL21 FAM13A COA5 LY86 PROSER2
PPCS SOX13 RASSF7 SCML1 PRSS42P PDE4D RHOQ ABCA5 PXDNL OVCH1 CD46 TCTN1 SMIM23 ALDH1L2 SLC25A51 SWI5 MRPL4 ADAD2 ZNF77 TERF2 BMP2 MZF1 HCFC1 RREB1 CCDC42
ACBD3 PSMB9 MGLL GPR180 EPHA10 GINS3 SOST XK KCNJ12 ADSS2 TGIF2 ABHD15 C1orf21 LEPROTL1 ZNF430 PCDH10 KLHDC2 TSACC ADAMTS4 KCTD19 CDC42 ACADL PDP2 ZWINT RNF157
MX1 METTL23 RNF103 WDR87 CAVIN1 IRAK1 WDR13 LRRC25 TRIM32 TCEAL3 BICRA DFFA LSM6 DGKH SNX24 SULT2A1 C11orf86 ZNF20 SMAGP RETN SMAD6 RESF1 GPN3 APTX LIPG
TSPAN9 KIF4B TM4SF1 EIF4EBP2 MKI67 FBP1 OR13D1 CMYA5 IL1A LOXL4 CNR1 MAN1A2 ATP9B AKR1B10 SAMD15 SH3BP2 YBX2 LDAH RNASE6 MMAA DNAJA2 DNM1L CBLIF OPCML ELL3
FCRL5 ACSL1 RMND5B CNNM2 YIPF4 PKD2L2 HINFP ARMC10 DCLK3 ACAP3 DOCK6 SLC25A10 SLC30A2 RAB40C SULT1A2 DNAJC28 OSM RASGRP3 RAB11FIP1 AHNAK OR51B2 PPP4C TRAF6 SH3GL2 STPG3
USP1 CLASRP TCP11L1 TFAP4 ANKRD53 GLYATL1 CEBPG NUTM2D SH3TC2 E7EMW9 AQP12B SLC39A7 SALL4 SLC10A1 SOX4 FGD1 BGN CALHM2 TNFSF14 CDK6 POLI ZNF44 LINC01560 CATSPERB ZNF394
AGAP4 HES1 MS4A14 MVK TAS2R1 FBXL8 PPHLN1 TRAFD1 MTR SLC25A42 SHANK1 SLC25A17 LRRC27 TMX2 ADCY10 SULF2 NAP1L1 UBE4A OTOF PCOLCE2 LACTB GCG RRAGB DEFA5 CALHM1
TRPM1 EMILIN1 NUP107 TUBGCP2 CDC123 OGDH OSBPL8 ZNF250 C2CD5 ARHGAP44 POTEC CNNM4 COXFA4 SLC6A3 APC TGFBRAP1 ZNF502 PC SH3BGRL3 CNNM3 IL23A KRT86 GGT2P TSPYL4 DNAJC8
SLC26A11 KIF9 LLPH TMEM230 HBZ TMF1 SAMD13 CEBPZOS BRME1 TIMM10B ABHD12 IFIT1 CCBE1 SGPP1 CD33 ZDHHC8 SETMAR CPT2 HYI RPAP1 ZMPSTE24 ABCC9 ARHGEF5 SOAT2 KANSL1L
REPS1 OXLD1 ARRDC1-AS1 FAM53A QSOX2 PTMA PTPRS DDX3Y BDKRB2 C9orf40 SAE1 TNFRSF11B TTLL4 ZNF678 PPWD1 ERO1B FMN1 CCDC9 STX3 ALDH9A1 PRDX4 ETNPPL CCN5 ZNF799 OGFOD1
SCEL FNTA HPGDS OR13C3 KCNMB1 KRT14 ZNF525 GRID2 F5 HSPB2 RPL39L RGP1 PALM PIGV STPG4 GLRB TIMP2 CREG1 PBX2 TIMM22 PIGC ATP5F1B MYRIP CT47A2 TTPAL
TTC17 DBR1 CLTRN ORC4 C11orf68 GMPR2 AP3D1 SULT1A1 ELOVL7 TMEM190 GATA6 SYTL5 GRSF1 NPRL3 TMPRSS12 ABHD4 CERS4 ZNF14 CD300LF CXCL11 WASHC5 RNF222 RACGAP1 UTP25 EHD2
OR5T3 TGM4 CASQ2 ZNF449 PCNX1 SFRP1 CACNA1D CLDN4 DUSP26 PEBP4 PLIN3 NATD1 QRICH1 CHRM4 SLC7A7 H6PD RAB9A PLCB4 TRMT44 WNT5A BCL2L14 HPSE2 GABRA2 LY75-CD302 STK10
RAD51B IL17RA TBC1D2B WEE1 SPANXB1 TCHP MRPL42 SELENOM BROX GRM1 DKK4 FAM193A ATP10A PRKAG2 MAP7D2 SCGB1D2 TIGD5 CFAP90 CMTM2 DDI1 WDR46 NEDD8 SLC35F5 EZR BRCA1
JSRP1 CAMP G6PC2 ANKZF1 THAP4 ABHD16A ZMYM5 ADGRG7 TMOD3 NDUFA5 UNC5C C5 LRRC14 STARD4 OR4M1 GAR1 COX4I2 ZFYVE27 SURF1 DMP1 CRBN NSD2 SLCO6A1 PURG ATOSB
LIMK1 TLX3 CNPPD1 NAALADL2 SMAD4 AIFM3 PGM1 WIPF2 LIME1 JMJD8 FHIP2B CPM CTSZ KRT19 HSDL1 LINC02089 MTIF3 NIM1K PRPSAP1 RIMOC1 KCNK3 ZNF562 TMEM260 BBC3 FBXO30
NCEH1 ZFP69 DENND1C PRP4K REC8 RPL18 DDX54 ZNF550 MYOCD DUSP7 PPFIA1 NUDT12 RIMBP2 IL3RA FREM1 HSD11B1L ATIC SPZ1 PM20D2 FBXL2 EXOSC8 XYLT2 TRUB2 ASTL INHBE
TSPAN16 TP53INP1 SCAPER PAICS SCN11A TSPO REL CA12 CDC42SE2 LSM3 INPP4A PFDN5 C6ORF50 RPP40 ZFP62 ADARB1 RASGRP2 GADD45A SAMD4A FAM89B OTULIN ZNF142 SOD2 RASSF8 QTMAN
MED31 C2orf66 MCOLN2 LDLRAD3 INA H2AC4 NRDC DPYS RBMX2 MIB1 RNF26 RTN1 PIANP STEAP2 FZD2 WLS SLC35B3 ZNF483 ANKRD35 TTC21B CCT3 EIF3I SACK1F PAK3 TMEM192
DMRTB1 BRINP2 RFPL3S SLC35F2 C1S C7orf25 ZC3HAV1L SELP MGAT3 ITGAM AGMO SNU13 TMEM47 NDUFA2 VWA8 RNPEP IL10RA LINC01556 AIF1 NELFB GSTA2 SCAMP3 UBE2E3 TMEM163 RPL15
OR8B4 APOA5 RCSD1 ZNF23 FAM149B1 HSPB6 KHDRBS1 STAMBP ECHS1 ANKLE2 ADAM19 COXFA4L3 MYCL CENPP RPL10 SLC35E2A TOP3A TTC13 KDELR3 MTX3 VEZF1 SMPDL3B MAP3K20 MEF2A NSFL1C
BDNF CHIT1 SDK1 ZNF830 TIFA CFL1 CAMK1G LITAF C1orf174 EIF4H CCDC80 DSE MYRFL CLIP3 PRR13 THOC5 F2RL1 AKT1S1 DNAJB7 LINC02907 GNAL SUMO2 PTPN23 ATP1B1 NSMCE1
METAP2 MRGBP TBL1XR1 ORAI1 NDUFB4 LRP10 PHF20 ATR SYDE1 VWA2 CRACR2B NAP1L4 ARG1 INTS15 DNAJC6 ARSF SEPTIN5 AFMID DEFB121 USP40 TOPORS TUFT1 CCND2 ZNF490 UBALD2
XRN2 GABRG3 MED22 EXOSC5 MRPS21 PTGER3 NVL FASTKD1 CFHR2 OCIAD2 ZBTB3 ZNF135 LRP5L NR2F6 SMARCAL1 EXD3 ANKRD9 RNF148 ZNF71 VWC2 SPRY2 OR5V1 BTBD7 HOOK3 TSEN34
PHF21B NUDT16L1 DTNA ZBTB6 HAO2 ZNF48 LRRC3C KRT85 ARF1 SH3BP4 SLC22A5 POT1 KCNH3 GNAI2 GARS1 IGF2 ADAM32 AMZ2 FCHO2 FRMD8 ANOS1 NTN1 AGBL5 XAGE5 B9A019
ASAP2 MRPL17 FKBP5 TPT1 NPEPPS KLHL26 CD248 DNAI3 CEP20 EID2B KIAA0319 KHSRP DDX43 MUM1 RRM2 SMPD4 WDR54 DCAF4 FBXW7 RGS22 RIBC2 LRRC4C XRCC1 SSBP3 CAMK1
FGFR4 RAB10 VGLL3 SSNA1 FOS PSME3 WDR86 TMSB10 ATF7IP2 GON4L MBP PNPLA6 SNAP23 SLC9A8 CXCL5 DNAJC25-GNG10 BAZ1B CRISPLD1 SAMD8 PRPSAP2 VIP CHID1 RHBDD1 RFXANK GPR78
RDH11 ZRANB1 YIPF6 LYPLA2 CEP72 PYCR2 SEPHS1 GOLGA1 PTPRQ USP36 ABHD11 ZNF175 GPR139 SLFN14 PKP4 SRSF12 ZNHIT6 RAB14 ZNF709 LOXL2 PHYHD1 PPIL2 TTK RSL24D1 SYT17
PCDHB5 TATDN1 SLC25A46 CREB1 TBCD SNAI3 CCDC157 LOC101060101 CYP11A1 TMUB2 CYFIP1 RPUSD2 IP6K1 NAA25 PPP2CA PIWIL4 KRABD2 FNDC3B ADD2 AMACR UTP18 KIAA1614 TMC1 SLC5A11 TMEM63A
DOCK10 NF2 ZKSCAN2 ABL1 UCP2 FNBP1 LAYN SP100 PRPS1 SMURF2 MICU1 ITPKB PSMD5 WDR88 TNKS WNK1 SLC29A1 EPG5 ABHD12B SUCLA2 KLKB1 POLR2D NAIF1 SCD RAB11FIP2
COL17A1 CCNG2 GLRX ABCB10 ARHGEF16 GLRA1 LZTR1 MKRN1 SFXN3 UBE2H TSPAN13 NME3 TCP11L2 HLA-DQA1 VPS18 RICTOR ST14 TXNRD3 BTNL3 CDA BPIFB3 PEX26 ZNF117 FXN SNAPC5
DHX58 PLEKHG4 TPD52 PRMT1 N4BP3 MRPL18 PGS1 TDP1 SRARP ELAVL4 RNF130 ITIH3 GPR157 MYBL2 NFKBIZ ELFN2 BMF FZD6 PDCL3 CEBPD ZNF235 GJA4 LPP NEDD9 THYN1
HNRNPCL1 DPP6 UBE2N EGLN1 RPL14 CTH HCST FABP7 HAGHL DCAF15 PGM5 THAP3 MTCP1 EIF2S1 CD52 MEGF9 GMIP IL1B OR1Q1 AUP1 BPGM USP24 IDH1 OR6K3 APCDD1
AQP1 ATAD3C LYAR IRX6 ZC3H3 TRAPPC8 ARSH PRAF2 SLC23A3 KCNH2 SLC30A4 ITPR3 EBAG9 JOSD1 PEMT PMVK KLF16 MAPRE1 ZNF454 ZNF33B NXT1 ATP5PO PRDX6 TUT1 CHD5
CDAN1 MAP6D1 TGM6 AP2A1 SNAPC2 YAP1 PLD6 CARM1 EHBP1 FAM107A MRPL3 SYT4 SLC2A1 PLPPR5 ADSS1 CD70 MT-ND6 FA2H PRSS22 CCDC159 SLC25A44 AP2A2 ADGRF4 DEF8 BEAN1
SPINT1 GATM TMEM39B EIPR1 NRSN1 RPL3 JAGN1 PRR25 VRTN PAGE4 ELOC KSR2 CKB TRAPPC11 CATSPERD ALS2CL NDUFB2 TTYH1 RNF126 VEZT GPHA2 PAX9 SERTAD4 SPAG4 LUC7L2
COLEC11 NIT2 IL17A RTF1 TRIM56 IFITM3 UBE2I LMNA PRKG2 PIP4P1 CSTF2T CYP2D6 RNF14 VDAC2 SLC39A10 LINC02908 CD81 C1GALT1 RIMS1 GSE1 PARPBP MKLN1 SET SP6 OTULINL
CCT2 TMEM74 G3BP1 CNIH2 LMAN1 MRM2 CCDC9B FASTKD4 KRT80 SLC25A26 PFKFB3 PDCD6 TAB2 MMADHC RPL36A CCDC25 CYB561A3 LIN7A GOPC CYP4F3 TEC HERC4 CALU TAPBP SLC14A2
UCHL1 STRBP KIR2DL2 CDC23 DLX3 TRIM36 TMEM240 FDPS PCK1 LIN28A HDAC10 NFYC CALM1 CRTAM NDUFS4 PADI3 IKBIP CXorf38 PRAMEF7 DRAM2 WNK2 H2AC17 NXN AVL9 CD320
EHF RARS2 GPR3 OR4K15 DTHD1 F5H2M6 VN1R2 MYBBP1A ATP7A CCDC30 DERL2 CHMP2A ATP6V0D2 TMEM50B H1-5 CFAP36 CYB561 PHF6 CDK13 GPX1 RTL8C TNFSF4 MICOS10 TSSK3 PPP2CB
CCNB1IP1 NUP155 HSD17B14 GABARAPL2 CST9 CEBPB DUSP9 SRPX PHC3 FAM27C B4DLE8 PPP3CB IL1RAPL1 EMC9 NUDT19 RYR2 HIRIP3 GCKR ASCL2 RPP38 PHIP IFT88 ZNF558 RASAL2 STK31
VPS39 DEFB133 SRCIN1 SHMT2 TSG101 PPP5D1P FYCO1 FCN1 ZNF573 HPF1 SEPHS2 DUSP4 MFHAS1 PRELID3B KIF16B ZRANB3 TIMM23B CCKBR ROR1 SACK1G SYNDIG1L PALLD FAM86B1 ACOX2 FCHO1
PCBD2 MUSTN1 ZNF32 FURIN NCMAP FAM114A1 KCNAB1 OR10R2 ARMCX4 CNKSR1 LEFTY2 KIF5A FOXN3 ZNF396 GJB1 LRTM1 BIN1 ZNF528 GPR137B NME7 SYNPO KLHDC8A POMK TDRD9 TRIM45
CEP85 EBP HOXA5 GTF2F1 SLC38A7 PRMT5 RXFP3 TRAF7 ZNF736 IL36RN SEPTIN7 UBL5 ATP2C1 SCRG1 CCER1 BLM WRN SEPTIN2 COQ2 USP6 PATJ AFAP1L2 NRBF2 PKP3 SERPINI1
TRIM71 SLC3A2 PCDHB4 SOX7 GPBAR1 PKNOX1 BTBD6 SLC9A5 IGF2R LPAR5 KIF15 CD86 POTEB METTL2A CLK1 HINT3 MAD1L1 MMP15 ATG12 PPP6R2 SEMA4B H2AZ1 TMEM214 DIPK1C TPRN
CCDC38 NTHL1 MTURN SERHL2 MMP11 ZNF205 OR4C3 CCR10 ZCCHC8 RHEBL1 CDK12 B4DH84 SNTB2 RNF43 GOLPH3L NCCRP1 TRAPPC12 IFITM2 FAM149A ZCCHC7 UBXN11 JKAMP STX19 DHX32 ZNF696
CLPSL1 EEF2 EOMES ELF2 GSTCD NIN PFDN2 MARK4 SPTSSA SLC44A4 ZSWIM8 PLXNB2 TCAIM AOPEP CYP4F11 ADAMTS3 MBL2 CD3G TMEM248 MPST CPA3 ELOA3P ZPR1 TNFAIP1 NOTCH2NLA
PIDD1 MYO1H YKT6 VEGFB EIF3L TTLL8 IL17RB C2orf72 FTCD LYRM9 FAM162A CRIPT KCTD1 RBFOX2 ASPHD1 THEMIS2 ELOB UBE3A DRAP1 TSLIG2 PYM1 CDPF1 ZCCHC14 KLHL42 ECE2
CDIN1 ZNF408 HSBP1L1 ST7-OT4 BCAR3 CAPN3 KCNQ3 MRPS11 KCTD13 CARD19 MLLT3 MOGAT1 FFAR2 GPR4 LSG1 GTF2B FPR2 H2BC8 FIGNL1 VPS35 MEDAG PAPOLB NID2 FLNB SIT1
BCAS2 WDR48 COQ8B TRPV2 CLINT1 XKR4 HELZ2 GLIS1 SSR3 FSAF1 C17orf75 BLOC1S1 FRMD4A NDUFB1 PTGR3 HHLA2 RFXAP OLIG3 PELI3 SERPINB8 MARCHF5 MYOC RIPOR2 B4GALNT4 MTARC2
TMEM33 ANP32B ZNF354B FITM2 IL17REL OTOL1 H1-0 CDKAL1 TYW3 CLDN7 MAPRE2 SPINT2 CRX NAAA PPP3CA LRRTM1 PLPP7 CASTOR3P ZP2 TMEM26 GSTZ1 P3H1 S100A11 ZP1 NAGLU
SSC5D FBN2 SLC25A24 NDUFAF2 KATNIP ISYNA1 PGAM1 CENPE ADCK2 ARL5B TEX13B PCBP3 LGR6 PPP6R1 FAM3C TAFAZZIN PRELID2 BNIP2 ZC3H12A PRM3 ZFYVE28 CD164 COQ4 NUDT5 TEP1
MAOA CYS1 ADAM23 GPC6 HPX EPHA5 NUDT4 KSR1 PEX39 PPIAL4C TADA2B BLMH PAAF1 MYADM FAM9B ZBTB24 MAN2B1 HRH4 RNASE10 ZDHHC23 ATG4D C10orf95 DCUN1D2 LRRC8B TTC38
IL17RD H2AC21 STPG1 ADGRG3 PITPNB MISO1 CAAP1 DNLZ PLPPR1 TSSC4 TNIP3 SPOCK1 MPPED2 EIF2B4 SNW1 ZNF461 JCHAIN ANO3 CNBD2 METTL17 CDC40 ZBED11 TRARG1 ARRDC5 STARD10
COL18A1 CNTROB HSD17B6 BMPER MCCC2 CITED4 AP3M2 CLP1 PRSS27 RAB4BP MAPKAPK2 PHF14 TIPE3 GOLGA8A PIK3C2B APC2 AIP GPD2 COX5B RHOG AVPR1B CAPRIN2 FAM47C TFAM C10orf67
HLCS KRT35 GRAMD2A NBPF12 BID NWD1 ADAM28 SPATA45 CHSY1 SOD1 SRRM2 SAMM50 NIPSNAP3A DEPDC1 RNASEK SRGAP3 MRPL28 KCNG4 SLC48A1 TBX3 IBA57-DT ETFBKMT ARHGEF2 AL583828 ITGAE
CEBPZ ETNK1 CLIP4 RGS17 ANKRD34C PSMA7 KRR1 CPVL TLNRD1 CLEC1A GPM6B OR2W3 UNK CFAP20DC SLC35F3 VPS37B LMNTD1 ZNF16 LIPA RTP2 ARPC3 SORD MMRN1 ZNF772 WNK4
UQCC4 VEGFD PRKN TPM1 IQGAP1 SPDYE3 SLC35D2 KLF15 KLHDC1 GBP2 DDRGK1 DQX1 CPEB2 ZDHHC17 MAGEB6 RBPMS2 UQCRB PDRG1 LHFPL7 CCDC50 FZD4 TRPM7 TPH2 UQCRFS1 MEF2D
MOB3C KRT77 ZC3H4 PIWIL3 CSRNP3 SERP1 MUC5B KRT8P11 ZDHHC15 GDI2 SCARA5 NPLOC4 MAK16 BIRC2 DNAJC2 GDPD3 SYNGR3 FOXRED1 PRDM12 SLC71A1 KALRN MALSU1 ATP11AUN THBS1 CRTC1
DTL PLEKHG3 ANKH UBE2D1 RHBDF2 NIPAL4 LRRC52 PCSK5 TSPAN33 BIN3 CERK GPKOW GPHRB LRRC10 TAS2R39 COL4A5 LRATD2 RNASEH2B MTMR7 CDC42SE1 NCBP1 ATG14 ZNF487 NXPE1 ZNF318
STAT5B KLHL15 EEIG1 RILP SLC4A7 CD55 TEX9 FOXH1 INTS3 F7 ADAMTS18 TMEM68 HLA-DPB1 PHLDB1 ZC3H13 DLGAP4 PSMD3 FIS1 CBLL1 RCC1 PITPNM2 IAH1 HSD17B4 KRTAP3-3 SYT5
RDH10 TEF RNF125 ZCCHC17 GTF2E1 FOXO4 EFNB2 DCTPP1 POLL NPFFR1 GNG4 IL27 LYRM1 ARNT CSNK1D ARHGAP15 MSS51 ETV1 COPE RAD1 ATF7 HDAC1 SOCS2 FAM153A FAHD2A
KRT74 PAQR5 TAOK1 ACOT4 SNX10 RPL34 NDUFAF7 CRYBG2 GAB1 PIK3C3 NGRN PURB CHADL POMGNT1 DYNC2H1 SEC14L5 MRPL49 EXOC2 TNFRSF17 FER1L6 RERG AGBL4 KIF26B PCOLCE EVL
RBM45 C15orf32 AMN1 ACE2 AMY1B VSTM1 CDH1 DCXR NDUFA12 SNTG2 DNAH17 UBE2T AFG2A ETFB PSTK BMP1 TMEM233 WDR55 RUFY2 SLC2A3 TBX22 RHOT2 YTHDF1 BACE2 NAPSA
PTOV1 ANXA9 TAX1BP1 ITPRID2 NUP160 RGS13 ENO3 DCTN3 NDUFB7 SGCZ GGA3 NEK7 GPR158 PLSCR3 POLM ZNF875 SELENOF RNF5 SEMA3D NGB FBXO42 B3GALT5 MAGEA10 LRTM3 DPY30
PDAP1 SETD4 MPP7 ANKRD20A2P CSF1R PMS2 PLEKHH2 RTP5 MAN1C1 RWDD2B TFPT ZNF418 CYB5R5 BBS12 ZNF770 SUN3 PTP4A2 LOC100131514 ATP8A1 MYCT1 SLC31A1 RAB11A AKR1B15 ZNF571 MAGI2
NR2C2 AXL ZNF334 FGGY ILDR1 TCF4 PLPP3 USP7 C22orf46P MKX MMEL1 STT3A PRDM1 LMX1A ZNF804A CCDC92 DCDC2 NDUFA1 OXSM CENPH DIS3L NUP188 CFAP119 MAMLD1 KCND1
ST6GAL1 MAFG UBE2K PHB1 SLC25A53 ATP10D TNPO1 ACOT9 TMEM88 RNASEK-C17orf49 SDR39U1 PRDM16 ZNF428 ARMC6 MALL LRRC8D DACT3 FBXO45 LMO4 CFI GLYATL3 PSMA3 ABLIM3 JPH2 C11orf96
PER2 ADAMTS2 CD300LG YARS2 LDLR UTY CFAP77 ANKRD28 YBX3 NAA38 GMFB UBN1 UNC13B WDR25 KRTAP25-1 CD40 RIMKLB HPCA ZFP28 HPSE CPEB4 UQCR11 ARSL SDCBP TMEM196
SLC25A15 CAMK2N2 ABCC2 HENMT1 GPNMB SPRED2 LUC7L CHST3 ARHGAP40 AKNA SMARCC2 THRAP3 GPALPP1 STON2 IGF2BP2 OR10Q1 SNX8 ANXA5 MLLT11 SLC6A13 ANKRD16 MNX1 HTATSF1 DLEU1 ZMAT3
TTR UTP23 OR51D1 ENTREP3 ANKRD33 XAGE3 GNL2 SH3BP5 LGI1 PAGE2B CCNB2 CWF19L2 TMEM8B TOGARAM2 TMEM217 LPCAT1 KCNE3 SMTNL1 WASF3 CERKL CXCL1 ANKRD17 ROR2 USP32 PIGR
SSMEM1 USP17L21 TBC1D3C FAM161A COL4A1 KCNK5 SMC1B FAM133B C19orf33 ALAS2 CFAP107 TUBB8 AHCYL2 EHMT2 ZKSCAN1 LYPD1 BMS1 NOP56 ZNF669 AKAP8L FMO2 TAB1 SSH2 CPLANE2 JAZF1
SLC5A3 ELOVL2 KM-PA-2 CIB2 C2orf68 NDUFA13 FOXJ1 PLVAP KDR TRPC4AP SHLD1 WNT8A TSLIG3C CACNA2D4 SNCAIP LIPE TIMM50 ABCA12 STARD3 ABHD1 RAP1GAP ACP7 INTS9 USP45 RCN1
G5E958 RANBP6 DNM3 LANCL2 FAM217B HSPA12A KHDC3L ZNF177 PPP4R1 SNHG16 SLC25A6 C6orf62 MME RRM1 NBEAL2 WDR44 ADAD1 SIRT4 MBLAC2 SATB2 SND1 MYO18B EFCAB6 NFKBIL1 SPATA2
L1TD1 ERC1 FBXO22 TMEM109 CD83 PGF ARID4A SGIP1 NIPAL3 VXN TANK AMMECR1L MEF2B ZHX2 FLT3LG COMMD4 TRMT11 NOB1 YIPF7 TMEM267 DRC10 NRIP1 GJD4 SCPEP1 NET1
SARS1 RNF146 UNC119B PLA2G2C MAEA ZNF266 LCMT2 TESC CSPG4 GPR174 DUSP3 ADAM29 DEPDC5 PTPN3 TRIM11 VSTM2A UBOX5 MYDGF ZFP14 HEPHL1 GUCA2A GOLPH3 HDAC9 CDC25C SDF2
SCN3A SLC12A7 ZFP42 TSEN54 SNRNP35 EMX1 TIGD7 API5 UTP6 RFX6 REEP5 LAGE3 SP1 SERPINE2 SLC9A7 SLF2 CLVS1 ATG13 SELENOH NSRP1 TANGO2 NOL11 MFSD12 MR1 NUCB1
NRIP3 OIT3 TNKS2 TSPAN8 COL12A1 LCT RAB36 OR4F3 OSGEP COG8 TMEM205 PCDHB6 MEA1 PEX2 PTPRK KCNN4 WSB1 CISH SLC25A35 WSCD1 RASSF3 NCAPD3 GFRA2 SENP3 SFI1
S100A8 COL9A3 CFAP44 TPRG1 TOP2B PASD1 PLEKHG2 GLI2 BHMT REPIN1 SLC2A11 MTCL2 CADPS2 BRDT DPPA3 HEPH GSTK1 HSPA5 CLVS2 STOML1 AMPD2 GFAP SLC30A6 SNX32 CCDC172
ZNF496 HMOX2 BICD2 CYP2S1 INCENP NR1H3 WHAMM SLC75A1 ACLY BIRC5 PPP1R3F FAM163A MARVELD3 P2RX4 SLC38A2 NUBP1 GBF1 ARSJ KPNA3 ALB RFC3 OPRD1 TLR3 IDH3G NUP42
SART1 MEN1 SLC43A1 LINC02898 DPH1 ZFP36 CENPI ZNRF4 PLEKHO1 NIP7 CASP4 RGPD3 SKIC8 KLB THBS3 LACC1 BOLA2B TM9SF3 PLK2 TRPM3 KCNIP1 ZFP1 TRIM16L USP49 MPP2
ASB9 FBXO34 GREB1L CARMIL1 LRP2BP DNAJC15 TXLNG EDEM1 IRF2 SLC51B MFRP RFPL4A ANXA13 LAMP2 TBC1D30 AMMECR1 MARCHF10 ARHGAP22 UBE2F UNC80 APBB1IP ARF3 SMG6 ITGB3BP TFEC
NSUN4 BMP2K FP15737 PNKP SLAIN1 SMPD1 RBBP6 SH3D19 SIMC1 SLC9A9 DNAH1 TMEM220 CCNQ PTPRM BSN ASCL4 RNF113B SLC26A1 RIC1 E2F1 CPA2 KARS1 DYM MAEL TAF11
CHST7 DNAJC10 TIMP4 KLHL20 SMG1 OR5T2 TNS4 SLC4A1 SUDS3 URM1 SBF1 GNAZ SIGLEC11 OR7C2 UTP11 GLDN LIMD1 MARK3 CFH CDK2AP1 B3GNT3 BCCIP TMEM114 GGNBP1 NPIPA3
IKBKG KDM6A CCDC81 CCDC77 UQCR10 RFTN1 GRIA2 XPC FRG2B TM6SF1 CCDC152 FXYD6 LPA LRBA SPPL3 FNDC4 RPS13 CHPF2 PGAP4 MRPL27 ATP2A1 GRIN2C BMPR2 KRTAP3-2 TSPAN15
FANCL STK16 GK5 ERO1A HTRA3 B4GALT7 SERPINB12 CLXN PDYN EDAR SIGMAR1 CD1A NEU4 MCOLN3 RBSN TMEM132B CHMP5 CLNS1A HLA-G GET4 ZDHHC16 CHI3L2 SCLY GDF5-AS1 LRRC8C
ABCA7 CENPF FGF14 RASL10B AZIN1 TIMM29 LMO1 BTF3 GOT1 SASH3 BCAT1 NUDT1 RGPD5 APBA2 SIL1 ZNF226 TNNI3 MROH2B RUNX1 KLHL34 GPX3 BRD10 TCEAL9 KMT2E FAM107B
TGM2 CDRT4 GIMAP7 PEF1 THSD4 MGA NEURL2 CHORDC1 ARHGEF10L Q9H3C3 PTPN18 IGSF1 CGAS UACA ADIPOQ ZNF662 RAE1 UBE2G1 POLR3C TBCA FUT2 PIK3R1 GFPT2 SLC16A2 ACTRT2
EPHA3 BRWD1 RABL2B WDR93 MPPE1 NOL4L OR4P4 TTC29 VIM NRSN2 UBXN6 PEDS1 IL20RB GREM2 ENPP2 GPAT4 TPBG H7C1X1 HDHD2 DOCK8 ARHGAP31 ITPKC CIDEC CIRBP HEATR5B
DEFB129 FABP4 AASDH ZNF222 MORN1 VDAC3 RC3H2 PEX6 GNAT1 PAK1IP1 SACK1D TRMT2A PLEKHJ1 BPIFC PLBD1 PLEKHA5 KIFC2 MRPS25 HYPK BBOF1 MYCBP SLC46A3 SLC8A2 UTRN TIMM10
DEFB112 H2BC1 RPS14 PHAX UBR2 PAX6 GUCA1C QTRT1 IL1RAP INVS USP42 FBRS TMEM144 CYB5R2 ICA1L CHDH EBI3 KIF23 SOBP NPM2 TXNL4B NECAB3 STK25 TXNDC16 NPAS2
MANBAL PYCR3 B4GALT4 EDC3 CSNK1G2 ZNF385B PDXP ACSBG2 SLC35D3 SRSF4 HSP90B1 UMOD ANXA4 CCDC117 NUDT21 SMCO2 ZNF710 ZNF397 KANK1 RERGL FAM217A MT-ATP6 PCNX4 STK38L TMEM102
NFS1 HBS1L LAMP1 LYG2 JMJD4 NRTN CORO6 LARP4B ANAPC4 ATF6 SLC34A1 ERICH1 USP17L2 NAPEPLD PARG HEBP1 ZBTB9 ZNF649 H0Y6Q5 SDR9C7 RNF31 ITGA8 PSMC3 OTUB1 YPEL2
CCDC91 KHK MIPOL1 CSTPP1 PMS1 ALDH2 ARHGAP45 PLOD2 ANTKMT ANKRD7 CENPV TTC16 SLC16A12 C4orf33 SERPINF2 ESR1 NAALAD2 RILPL1 TAF1D NQO1 HP BCAT2 LCN12 H1-8 CLN6
